# 11823860-Figure2

Organism: Homo sapiens
Source: Harmonizome dataset GeneSigDB Published Gene Signatures
Set type: PubMedID
Association: gene-PubMedID associations by PubMedID of publication reporting gene signature
Measurement: association by data aggregation

Genes (57):
ADGRG6 ALDH4A1 AP2B1 BBC3 CCN4 CCNE2 CDC42BPA CDCA7 CENPA CMC2 COL4A2 DCK DHX58 DIAPH3 DTL EBF4 ECI2 ECT2 ESM1 EXT1 FGF18 FLT1 GMPS GNAZ GPR180
GSTM3 IGFBP5 LIN9 LPCAT1 MCM6 MELK MMP9 MS4A7 MSANTD3 NDC80 NMU NUSAP1 ORC6 OXCT1 PALM2AKAP2 PITRM1 PLAAT1 PRC1 QSOX2 RAB6B RFC4 RUNDC1 SCUBE2 SERF1A SLC2A3
SMIM5 STK32B TGFB3 TMEM74B TSPYL5 UCHL5 ZNF385B

Study: PMID:11823860
Link: http://genesigdb.org/genesigdb/signaturedetail.jsp?signatureId=11823860-Figure2
